Transcription factor: SPEN (spen family transcriptional repressor)
Species: Homo sapiens
Database: ChEA3 tissue library, fibroblast
Content: genes co-expressed with the factor in samples of this tissue

Co-expressed genes (300):
EP300 WNK1 SRRM2 SRCAP KMT2D KTN1 PRRC2C SETD5 BCOR LARP1 ARID1A HUWE1 PATL1 CCNI MDC1 CREBBP TRRAP NCOA6 PRPF8 NUP214 CDK12 AC006978.6 ZFYVE26 POLR2A CLXN
SMG7 HNRNPUL1 PSMA6P2 KMT2A RP11-443I9.1 TRMT112P6 ASXL2 NUP153 PKD1P6 SMG1 AL360294.1 POM121C ANP32BP1 ERC1 NRP2 KDM2A AC016700.4 MAML1 POGZ TIMELESS PNN ATXN7 TRIM66 SCAF4 HNRNPA1P63
STAG3L2 PRRC2A UBR4 FOXK2 SMC1A CNOT1 TAB2 APOC4-APOC2 PRPF19 PEX1 HCFC1 ATXN2L NF1 OTUD4 POM121 AFF1 TPR AFF4 HNRNPA3 EIF4G3 PTGES3P1 SNRNP200 MED1 NUCLEOLIN BPTF
HIVEP2 KANSL3 ZNF619 MLPH GATAD2B CXCL1 SAMD11 ZNF592 NR2C2 ZNF318 CTD-2186M15.1 AP4S1 SF3A1 DDX17 OR6R2P RBM33 MED14 SAP130 CPSF7 ARHGAP32 SIPA1L3 UBAP2L PEAK1 RP4-725G10.3 MTHFD1L
MKI67 UBE4B HTT SEC16A ATP2A2 CENPA CASC3 HPRT1 HIVEP1 MED13 ANKRD17 PLAGL2 LUZP1 CMIP SF1 HNRNPU NAV1 RAPH1 ADAR MTCL2 TICRR SIK3 KMT2B SETD2 ZNF609
ATP1A1 MMD HIPK1 BAZ2A CDK5RAP2 KHSRP ARHGAP35 CREB3L2 BRPF3 DROSHA IQGAP1 HNRNPD RERE PABPC1 SIPA1L1 STRN PRR14L SLC30A3 RBBP6 CKAP5 MECP2 IL6 RP6-24A23.6 XPO7 PTPRJ
TASOR2 TAOK1 PCBP2 SMCR8 TMEM131 SETP3 NSD1 MARF1 UBP1 AFDN POLR1A PPRC1 CNOT3 AMOT PHF8 HECTD4 SIN3A ACVR1B BRD2 NIPBL BRD4 LRATD1 ETS1 ZNF664 SLC41A1
SLC7A1 PRKDC RFX7 B4GALT5 AHCYL1 ARHGAP21 NCOR2 PIP5K1A GSK3B MED12 RCC1 DIAPH1 PTPN12 TAF4 NSD3 ATF7 DOT1L IRS4 IL1A ILF3 STAU1 CD33 CBL RALGAPB MACF1
QSER1 TRIP12 GSE1 CDC42BPB FANCI ANP32A WAC FOXN3 PRR12 SPECC1L SP1 BOD1L1 BCL9L MICAL3 KHDRBS1 ARHGEF11 SART3 PRRC2B SKI ABCB9 AHCTF1 ATN1 WDR26 FOXP4 CBX1
POLE TCF20 AKT3 GTF3C4 NFAT5 CTNND1 USP24 EP400P1 ZMIZ2 FOXJ3 AGO2 UTRN ACIN1 MANEAL TENT4A CLASP1 SEC14L1 HERC2 MED13L ZKSCAN8 GGA3 NUP188 SOBP MGRN1 KLF7
FREM2 LCP1 TP53BP2 ICE1 PACS1 SUPT6H KIF1B TEAD1 ATXN1L BCORL1 HNRNPH3 APBB2 NAV2 SAMD4B ATP11A PDPR SAFB ZSWIM6 PBRM1 YLPM1 CMTM4 EP400 SMARCC1 SSRP1 PURB
SETP22 XPO6 SLC30A6 PELP1 PBX2 EIF3A PTBP3 MTOR IPO9 PRDM2 NCK2 OPA3 PTBP1 USP7 RCOR1 PAK2 SYNGAP1 TBC1D4 EIF4G1 MYSM1 PPARD SRRM1 ANKRD50 PARP1 TJP1
